Organism: Homo sapiens
Source: Enrichr library TISSUES Experimental 2025
Set type: genes or proteins expressed in a tissue or cell type
Resource: https://tissues.jensenlab.org/Search

Genes (3047):
PRPS1L1, ACTR3, YPEL1, SETX, DHPS, S100A1, WIPF1, SPRY2, CALCOCO1, GOLIM4, CARNS1, NPPC, TOMM40, ACTR2, DEDD2, IRF2BP2, RXRB, PRPF8, HNRNPL, GPR75, DMTN, ZNF532, HECTD1, CCNI, ATP1B1,
NUDCD3, STX16, RPL13A, TADA3, SRP9, ADD2, PAPSS1, ARRDC2, REPS2, DENND5A, DCTN6, VTI1B, RPS5, KCNJ2, WDFY3, ZNF622, OPALIN, ZER1, TRA2B, CD9, STMN1, DDRGK1, HSPA9, FBXO21, ATG4B,
TLE4, NSF, RAD23B, SLC48A1, MLC1, ALDOC, SF3B5, RPS7, PCNP, FECH, MRPS15, EP300, TAF7, RPL35, GNL1, VPS51, PHB1, UBE2G1, G6PC3, RNF5, BAZ2A, ELOVL5, MAPK1, SART3, SRP14,
RPS26, RALGAPA1, FBXO2, ZC3H13, HNRNPDL, ATP1B2, SPAG9, HSPA4, PID1, GPT2, HNRNPLL, CYP20A1, MRPL19, SOX3, RUSC1, CKMT1B, CPNE6, MED28, CNOT3, MDM2, DDX46, MAPRE2, COPS7B, PLEKHM2, KIFAP3,
DNM1, PTPRZ1, DLG1, H2BC26, APBB2, SCN1B, SORT1, IQGAP1, SMAP2, MAPRE3, SEC24C, NDUFB8, IPO13, SARAF, STAT2, ATCAY, MESP1, LRRTM2, ATP5PO, ECPAS, RABL2A, PARP6, ULBP2, SV2A, COX7A2,
KIF1A, KANSL1, CPE, HNRNPH2, GABRA6, MB, KCNC3, SACS, NCAM1, CCSAP, GRID2, GPBP1L1, LIPE, TFPT, HEBP2, BASP1, PAQR6, MAGT1, MADD, TSLIG3A, UBE4A, SMARCD3, AIF1, IFT38, STAT3,
CTSD, GNPTG, KCTD2, CPLX2, ITM2B, MYBBP1A, TMEM183A, H2AZ2, TCP11L1, KDM5C, TRIM41, SBF1, ENOPH1, SMARCA2, CELF1, NDUFA9, RHOT2, ING4, AKR1B1, EPAS1, DNAJC7, UQCRC2, ATP6V1G2, PCP4, ATP5MC3,
FXYD1, POU3F4, TAF1L, NYAP1, CAPZB, FAXDC2, RPS12, ENDOD1, DNAJA1, PSMA7, HLA-C, CHST1, KDM1A, RNF220, VTA1, FYN, LGMN, UBQLN4, DNAJC6, WARS1, STAT5B, C1QB, ATP5F1D, UBE2Q1, RAB18,
RBM26, RAN, ACAP3, B3GAT1, SP7, WHRN, TBCB, PPP2R2B, SNIP1, ZC3H18, TMEM47, MAPK8IP2, MKRN2, COMMD7, DIP2B, BRD4, CORIN, SCG5, ZNF652, LGI3, POLR2E, TAGLN, BCAS2, VXN, CBX7,
STUB1, LRRC8A, KIDINS220, ATP5PF, RAP2A, RAB11A, CFAP97, ARF1, AMPD2, MRPL9, OTUD7B, SF3B1, RWDD1, SYNJ1, RPS24, MRPS30, ATP1A4, AFF1, HIPK2, LMTK1, TSR3, KIAA1755, RPS20, PRG2, URM1,
FUT8, PSMD4, TSHZ2, RSRC2, SYNGR3, SH3BGRL2, SCN3B, TLE5, RBBP4, NCOR1, NUP93, CPEB2, SRSF3, SYNGR2, SRSF6, ALDH9A1, H1-4, EIF5B, UBAP2, MPRIP, SFT2D2, TEX2, SOX9, KDM3B, TNS1,
TOR1AIP1, DNPH1, SRSF4, ENPP2, MTSS1, ALDH6A1, ALDH1A1, RPL18A, TIMP2, MAP3K11, CEP85, PJA2, NDUFC2, SCARB2, ARL8A, BCKDHA, KIAA1191, GNPDA1, HERC1, PNISR, DEK, SSNA1, CCND2, CHD6, MAGI1,
GOT2, SFPQ, SYNDIG1, SGTA, MORF4L2, HADHB, CNTN2, FXYD5, IDH2, KIF3A, UQCRC1, GJA1, FGF1, EFCAB14, RSRP1, DYNLT2B, RPS19BP1, TACC1, PTGDS, CDKN1B, GLUL, ALDH5A1, PAQR4, ASH2L, EPB41L3,
ATP1A2, FSCN1, CPNE1, GATAD2B, GGNBP2, CMTM5, CADM3, EPN1, PTPRD, SMARCC2, NSMF, CLK3, CEP350, GLDN, PTP4A1, NSMCE3, NAA38, OGFOD1, NCAN, S100B, DAAM2, FABP7, STAU1, CD74, AMZ2,
PPIF, TXNL1, TM7SF2, DDX42, USF2, ALAD, ZNF638, EIF2S3, SRRM2, CYRIA, MLF2, PNRC1, KIF21A, RHOB, CHCHD3, CD59, SMC3, ARV1, NELFE, SYVN1, HLA-B, STAM, SLC49A3, NAGK, NKX2-2,
NLGN2, CTSA, SPTBN2, RNF157, MSTO1, ARHGAP21, API5, TMBIM1, CADM4, DKK3, PRPF3, RBM5, PALM, RPS9, IGSF8, CDK16, IRS2, ZNF394, PLEKHB1, EEF2, MAGED4B, RBM39, RPL34, NMBR, DDB1,
RAD21, CHD8, CTNNB1, APOE, PRDX3, AIDA, OLIG1, SURF4, EFS, RNF41, ECHS1, DTX3, CDK5RAP3, CA2, GLG1, VPS39, NISCH, SPTAN1, STK25, ARID1A, BRD7, SLC5A11, LRRC8B, MEPCE, ALKBH5,
BROX, STAMBP, PTBP2, RTF1, RPS23, SYT4, POMGNT1, CDK5R2, DNASE1L1, RAB10, PLA2G4C, TOMM34, IFNGR1, TOP2B, WASF2, LAMTOR1, PCDHB14, SUGT1, ST13, CITED2, MBOAT7, PRKAB1, RPH3A, DCAF8, REEP2,
PIP4P1, SNAPC3, GLO1, SLC35B2, PPP1R14B, TMEM184B, DBI, TMEM242, PHF23, ACOT13, EPB41L2, MYL6, PSMD3, SYMPK, GPR3, NRXN2, USP22, TTC9C, CHD4, NAXE, GJC2, SOD1, DHRS7, CANX, OTUD5,
BTG2, LUC7L, ACBD3, PDPR, PPP1R11, FOXC1, MOBP, LRRC37A3, PHLPP1, IDH3A, UBE2L5, SPOCK3, SCD, PPIL2, MDN1, YWHAZ, SAFB2, CERCAM, EIF3D, RNF20, CUTA, GLYR1, ZNF106, PSMB5, TERF2IP,
CD81, COX7A2L, LOC112694756, KCNN4, PWP1, RNASEH2C, EXOSC10, MAP4K5, A2M, PCIF1, PPA1, ZKSCAN1, SMARCA4, SUPT5H, ZRSR2, LCE3D, SLC12A5, NRIP2, KMT2C, ATP6V0D1, PPME1, FAM171A1, GNAZ, HNRNPC, GMPS,
TP53BP2, C4BPA, MAPKAPK5, TRIM73, ADAMTS4, TMEM151A, PHLDA3, ZNF664, PUF60, PDE8A, ARL6IP5, LMF1, ITM2C, GGT7, CDC25B, NDST1, ZNF195, USP5, ANKRD13A, SYT5, SNX15, RGCC, NTRK2, GM2A, FBXL16,
SAP30BP, CACNB1, GBA2, MAP1S, CAMK2N2, ATP5F1A, PPP5C, SRRM1, BOK, POTEF, MTA1, HIPK1, TMEM258, DMRTA2, COQ9, LDHA, GORASP2, RPL38, SELPLG, ANKRD36, VGF, TMEM59, HSPB1, ARHGAP35, NDUFB9,
RNF44, IDH3B, RHBDD2, RPL31, DUSP7, AARS1, NEK4, LAMP1, SNX27, FARSA, FUBP1, NAP1L1, PTGIR, PLOD1, CCDC12, NKX6-2, STRIP1, FGL2, GARIN1B, RAB5B, ABCF1, ATP6V1B2, FOXC2, UNC5B, GNAO1,
SEC14L5, AFDN, ATP6V1F, MRPL18, RMND5A, DTD2, CEBPD, NAP1L3, MYO10, PHRF1, HAGH, FKBP3, ALDH3A2, ACIN1, TF, RIC8A, CLIP4, ARIH2, PDCD6IP, R3HDM1, APH1A, PIGS, FAM171B, TMEM14C, OLR1,
RANBP3L, DDHD1, NICN1, PFKM, NAP1L5, RBM4B, ACLY, RPL4, TPI1, LIN28A, FNTA, TMEM121B, MACROH2A1, CLIC4, CPEB4, SYT12, TRAPPC10, ATF7, NPIPA2, WDR6, PCDH17, TBC1D13, ITFG2, CETN2, ATP5IF1,
VASH1, TNRC6C, HMGA1, NLGN3, RPL37, UBE2M, PELP1, SELENOK, PICALM, SNU13, VSTM2A, SLC41A3, TARDBP, LHPP, RHOQ, LIFR, PPP1R12A, SLC25A6, FN1, OAT, KMT2D, YWHAG, MDC1, PA2G4, CNTN1,
GOLT1A, IMP4, ZNF287, NHERF1, MANF, NOL12, PACSIN1, SNCG, HCFC1, SDC4, ICAM3, MYRF, HERPUD1, AMOTL2, KAT5, DDX17, SERPINI1, CSAD, APP, CELF5, BHLHE40, URI1, CNRIP1, RAB39B, SRCAP,
CNN3, STX12, TALDO1, ARL6IP4, TMEM165, CLDN5, SH2B1, AURKAIP1, PPP1CA, ZIC3, HARS1, GTF3C1, GDI1, BTBD8, FRMD5, MTSS2, TAOK1, SLC38A1, PCCB, TSPYL1, ADO, GANAB, NECAP2, CLPP, PTN,
LGALS3BP, U2SURP, RPS27A, UBE2Q2, RPL10A, PLEKHG3, SPTLC2, PNRC2, C1QBP, COLEC11, IL18BP, TCEAL9, MOG, C3, CAMTA2, CDC73, PPP6R3, RUSC2, NELL2, CTNND1, TSPAN13, CFAP20, ILF2, PPM1A, PREB,
TMSB4X, PCDHB11, NUFIP2, KIF1B, CDC50A, NUP214, ZNF768, VWA1, STX10, MZT2B, TOMM70, DTNA, TTC3, CHERP, GDI2, FLNC, ARL4C, EVI2A, HDAC5, ERG28, CNNM2, FAM168A, KIF13B, EVL, CPSF7,
RTN3, MCAM, ANGPTL2, OXT, ATP6V0C, ANKIB1, SALL2, APMAP, RPL27, CYTH2, PPDPF, RHOU, MBNL2, CTSB, PFKFB3, ECD, POLR2K, LRRC4, CDK5R1, CREBL2, POLDIP3, SCCPDH, AMIGO1, LIMK1, TOLLIP,
SLC31A2, RPSA, RAB3A, SNRPD3, PI4KA, CYFIP2, PRPF6, PSME3IP1, CASKIN2, MYO5A, DNAJA4, TEX261, SOD2, COX7A1, SPECC1, FAM89B, NF1, RASAL1, PHGDH, YWHAB, SOCS2, ATP6V0E1, OR56B4, TAB2, NUDT4,
SDHC, PROK2, ZFP36L2, DDIT4L, SPOCK1, HLA-DRA, UBL5, WASF1, JAM3, PRKACG, PRKAR1A, ERH, BEST1, ACTR10, SUOX, SPAG7, HNRNPK, TXNIP, FLRT2, ISCA1, NMNAT2, RASGRF1, KIF3C, NCS1, DOK7,
GET4, ZMYM4, F8A1, ZNF512, INPPL1, MRPL20, BCL6, COPE, AK2, CREG1, FUBP3, COX7C, SDCBP, EVI5L, RASSF4, RBP7, RPL26, TAX1BP1, ATP6V0E2, GKN1, CD47, MT2A, ADIPOR2, PYGB, UBB,
USP46, PPP2R1A, ASH1L, ARFGEF3, NAPB, RRBP1, ARL8B, SDHA, TAC4, SLTM, OPTN, EIF3C, PGAM4, ST6GALNAC6, RNF103, PIGU, TIMP3, FOLH1, PRPSAP1, SREBF1, GRIPAP1, ABCA8, KIF5B, TLN1, CIC,
PTTG1IP, MAP2K1, PIANP, GFAP, TMOD1, SPCS2, RPP21, CLCN4, MKNK1, NPM1, CDK18, CRABP2, TNIP1, TULP4, LARP1, YY1, MYPOP, BTBD2, UNC80, CNOT7, TIMP4, GSTM4, PSIP1, PRICKLE4, LY6E,
SLC71A1, SYS1, CAMSAP2, PSMC2, BRSK1, ACTN2, BSCL2, SSB, AASDHPPT, TRAPPC6B, PAXX, ENOSF1, CEP170B, FAM131B, RNF10, GAB2, CPNE2, RTN1, ITCH, ZNF417, FAR1, PNN, ATP5PD, PABPC1L2A, CECR2,
EPS15, GGCX, ATF4, RALY, NFASC, BSN, SNX22, ZNF385A, PRCC, CPSF6, KIF21B, ARHGEF11, UBA52, RHOC, EFTUD2, EPS15L1, DPYSL3, TIMM10B, PIK3IP1, SFRP2, CSF1R, LINGO1, SIPA1L1, ARHGEF6, KNOP1,
NDE1, CYBRD1, RPL36, TRAM1, PTMA, PSME4, WDR13, CLTB, YTHDF1, ASRGL1, SEC14L1, PJA1, WNK2, NSFL1C, ZNF146, ATG101, RPS25, SHC1, RPS27, ITPKB, SRF, RPL29, SSR1, MAP1B, INPP5D,
STRN4, WDR46, SGK1, PEX10, PIP4K2C, TRRAP, SLC44A2, ELP3, BEX4, ZFP36, SLC38A2, BMS1, ARHGAP33, BBOF1, KIAA0930, DYNC1H1, SLC25A27, RPS16, RPL11, UCHL1, MAT2A, SFXN1, PILRB, PPP1R2, ARAF,
SNX1, NELFCD, TCP1, JAM2, DEFB125, B3GNT6, PWWP3A, SIDT2, SORBS1, TMC7, GNG7, EIF5, JMJD8, TCP11L2, TPGS2, TSPAN31, ATP5PB, PLLP, PHF10, CBX6, PRODH, VKORC1L1, NCSTN, CXCL1, MAP3K13,
SNX3, CSRP1, AEBP1, SMARCD1, HDAC11, GOLGA2, QKI, CD63, NUCB1, CRELD1, IPO7, ROGDI, MAX, DSEL, EIF3A, ENTPD6, PMP2, SERBP1, NUMA1, ATP6V1A, LIMD2, MRPL13, KLC3, ASPA, ATP8A1,
PSMD7, GADD45GIP1, GNA12, FCHSD2, DYNC1LI2, FAHD2B, MAN1A2, ADH6, GALNT18, DHX15, APEX1, PCDH9, PCBP4, SOX8, CLSTN3, PDK4, TTBK2, RPS15, PRAF2, PLPP3, NASP, DEF8, NDUFA6, MLLT1, NAIP,
PRRC2B, NPDC1, GAPVD1, NR1D1, COLGALT1, SYP, CTCF, PRR30, METTL5, RNF31, SEPTIN4, RTL8C, RNF14, ENPP4, DSTN, TSR2, SERP1, GHITM, TMPRSS4, CXXC1, PRMT2, EEF1A1, ANKRD39, LAMTOR3, ARHGEF1,
CFC1, ARRB2, SMG9, SEC62, EPHX1, FTL, SUMO2, CHMP5, KRTCAP2, ASIC1, SNCB, PPP1R36, NIPSNAP2, CX3CR1, SLC6A8, RPL32, EVI2B, GATA4, MRPL41, YBX1, KLHL2, RFFL, ZMYM2, PTPRS, KCNQ2,
DDAH1, GIT1, HPCA, GGA3, ACSL3, NDUFB7, PRICKLE1, JADE2, PRUNE2, EIF4B, ADAR, MRPS14, UBE2R2, PPP2R5D, MRFAP1, MT3, DYRK1A, NPTN, TNFSF4, UBR4, COPS7A, ELOVL1, EDF1, RBPJ, SOX10,
GRB2, MRPL34, WDR45, FLNA, PSMD11, SPTBN1, NUP88, DHX30, TCF20, ARRB1, ANKRD40, SPART, NF2, DNAJB6, LRRC47, MOCS2, SRGAP2, MAP2K2, CCT3, CLMN, MAF1, DVL3, LLGL1, INPP1, PSMD10,
BHLHE41, ENAH, EFR3B, ZNF3, ARPC2, SIK3, NCOR2, ARNT2, VAMP3, CHTOP, DAZAP1, LANCL1, ANXA11, EEF1B2, LRPAP1, PFKP, SRSF9, HLA-DRB3, BRD10, CCAR1, MAP1LC3A, OS9, UPF3A, SPATA2, DMPK,
GNAI1, ATP6AP2, ANXA6, TUT1, BCL2L2, PLEKHA1, CAPRIN1, ANK2, AKIRIN2, TMEM169, CES2, PLEKHH1, VDAC1, FAM13C, GDE1, ARCN1, SPAST, KCNA1, SLPI, HMGN1, RPS15A, EAF1, GPBP1, GRN, ZNF384,
KBTBD6, RELA, CPSF2, CYP46A1, PCBP1, NOLC1, ITGB8, B4GALT2, GSK3A, CD68, NACC2, OGFRL1, RETREG2, VSNL1, GJB1, NXPE3, YY1AP1, SART1, FAM32A, TERF2, HBA2, HEPACAM, SLC22A17, SRSF2, DYSF,
SLC36A1, SPSB3, SLC25A18, AMOT, MYD88, ARHGEF4, CLPTM1, ISCU, SDE2, MON1A, COPZ1, SLCO1A2, POLR2I, DMWD, SCAP, EMC7, CERS2, TASOR, STXBP1, TPH1, NPC1, LTBP3, USP32, NKAPD1, LPIN1,
LIX1L, ACOT8, MGRN1, AP2M1, MYL2, NR1H2, EHMT2, PPP2CA, UBTF, RASD1, ATXN7L3, LOC107987479, EGFL7, IVNS1ABP, DNAJC8, ANP32B, LDB3, TECR, SMOX, BEX2, SEPTIN3, BPNT2, TOB1, CAPZA1, STX1B,
GSN, C2CD2L, CLASRP, TP53INP2, MRPL36, EIF3M, ARRDC4, ZNF90, TP53BP1, FLCN, FXR1, SLC35A5, OGDH, PSMB2, PDIA3, HLA-DPA1, EIF4H, NOTCH1, TUBA4A, NHP2, KMT2E, PPP1CB, RAB6A, CDC42, RAD54L2,
BCAN, PSMC4, ELOF1, VAT1, ADRB2, ADNP, CDKN1C, MAF, AGPAT1, SST, LIN9, VPS72, TUSC2, CLCN3, TPRG1L, CST3, PGK1, TSPYL4, SGTB, MAPRE1, CLU, LCE3E, FLII, PATL1, STOML2,
TBC1D14, NMT1, PSMF1, IDS, VPS35L, ATP5MC1, LDOC1, BBS2, PABIR3, TOMM7, MLXIPL, CTR9, H3-3B, ATP6V1C1, NRBP1, COX8A, EPB41L1, M6PR, PAGR1, RTL6, MYH2, ACSL6, HNRNPA1, ANXA5, RPS3A,
TMEM63B, L1CAM, FKBP8, PSMB3, POLR2A, SF3A1, ECH1, PRELID3B, SRSF5, VPS4A, CHCHD2, LENG8, MAGED2, MRPS5, PLD3, RAB2A, RPS14, CNTFR, SLAIN1, SLC39A6, HIGD1A, KIF13A, PDE2A, ARF5, PITHD1,
AP1S2, APBB1, NACAD, UBE2J1, NACA, SLC20A2, GBA1, RNF214, RNF13, COA3, PRKCB, GTPBP1, PIDD1, SERF2, ETFB, HELZ, KHSRP, CCNK, SAMD4B, POLR2J, RPLP2, PHACTR3, VIM, MTMR2, KXD1,
ADCY1, CBX4, NAA50, ANAPC5, GOLGA7, ERMP1, EIF4A1, KMT2A, SLC25A1, MAPK4, MORF4L1, GPR27, ADD1, PPIB, IFI6, CLCC1, PSMD8, HRH3, TRIM44, MRPL45, PARP1, NEFH, MAP3K12, SEC63, PLOD3,
GATM, RTKN, METAP2, SMG5, LRRC58, LRRTM3, PER3, NARS1, TSC1, CS, FN3K, NDUFB4, PHYHIP, POLR1G, PIP5K1C, FTH1, ATN1, CDC42BPA, CCN4, WSB2, PQBP1, DES, SEPTIN7, TAOK2, IFI27L2,
PLPP6, DHRS4, SYNCRIP, COPA, RAB43, OSBPL1A, NCDN, CERS4, SCGB1D1, KRABD3, PLXNB1, RPS28, RGS5, VAMP1, SH3GL3, DCAF5, HSP90B1, TPR, ZSCAN18, ADD3, PRDX1, SDC3, RAB7A, PREPL, ARF3,
HSPA5, CLPX, SMIM44, TMOD2, IQSEC1, GTF2F1, TMEM123, ADIRF, HID1, RPL15, SPIRE1, SYNJ2, TRIM9, ILF3, DPYSL2, VPS52, GRIA2, PRKCZ, TCERG1, PARK7, RTCB, CCDC88A, MYL12B, MARS1, H3C7,
POGK, MAP4, SNX17, OGT, TRAPPC1, BNIP3L, PDHX, XRCC6, SARS1, DBN1, KIF5A, NDUFA3, PLCG1, PYGM, AHSA1, ARAP2, TPT1, DAD1, SRSF11, TYRO3, KLHDC3, SAMD1, PDZD4, PHLDA2, DIS3L,
HTATSF1, MAN2A1, C4B, RITA1, ELMO1, TRAK2, SCAMP5, WDTC1, PHF21A, MAPKAPK2, ATXN2L, MAST3, PPP2R5B, MYO9B, PCDHB13, KCTD12, TNS2, SUCLG1, SH3GLB2, LYL1, CYP2J2, BOD1L1, UBXN4, HOXD1, LAMP2,
SGIP1, ATG9A, ZC3H11A, PLXNB3, METTL3, RPL37A, AGO1, SNRNP70, USP47, PIAS4, CALM2, UPF1, P4HB, TUSC1, RPL21, HLA-E, CKB, MFN2, SUPT4H1, NACC1, ATP5F1C, MARCHF6, PEG10, CTNND2, ARL2BP,
CCNL2, DCXR, MRPL46, DHFR, PRKCSH, COBL, CIZ1, CNKSR2, PHB2, FLOT2, KPNB1, MYH10, VAPB, CDC123, INPP5F, CCT2, MXI1, RANBP3, NFKBIA, H2AC21, PRR12, CLASP2, MTOR, ZFP91, SIRPA,
NOL4L, AGTPBP1, DDX41, UBE3A, PKN1, DDA1, CTNNA1, FUS, MTURN, NOP56, BLTP1, NAP1L4, TRIM33, RABEP1, MRPS18B, LIN7B, SS18L2, DNAJC9, LRRC8D, HLA-G, AK1, ATP6V1D, SCAF8, GABBR2, CRTAP,
PSME3, STAG3, SGCB, USP6, SNX12, RAB21, MBTPS1, RBM8A, NDUFAF3, NHERF2, GPR137, SNX18, COX6B1, ABR, COX19, SREK1, CALR, ANP32A, STARD3, SULT4A1, SMAD9, SEPTIN2, CFH, NIPA1, SRPK2,
NDRG1, CRIP2, PDE7A, ISLR2, GABBR1, ZNF445, STXBP3, STX1A, CELSR2, DHCR24, BCL2L1, RAPGEF2, NAPSA, CBLL1, ANXA7, GPAA1, ARRDC3, RHOBTB2, EBNA1BP2, YIPF3, RALGDS, SMARCB1, BANF1, POMZP3, ARHGEF12,
TJP2, WAC, KDELR1, SCARB1, EIF4G1, CD99, OAZ1, CDR2L, CLN3, DCAF16, TMEM259, HOXD11, SPECC1L, AKTIP, SIRT2, MYO18A, ZNF587, DDX1, SLC6A1, LRP2, RERE, ZNF24, GSTP1, CDCA3, TFE3,
CACNB3, SMARCC1, SLC7A5, TCEAL2, TMEM245, DYNLRB1, ETNPPL, MYH14, NFYA, TNRC6A, NSG2, DUSP3, ATP2A1, SLCO2B1, BPTF, PSMB4, PCMT1, CINP, CCDC25, DNAJB2, ACTR1A, GUCY1B1, PLP1, IQSEC3, HYOU1,
SMDT1, SLC6A9, KTN1, ABHD12, MTMR10, ADAMTS1, RPS4X, FEM1B, KLF2, PGRMC1, TMEM98, MAPK8IP1, SGPL1, NDUFA5, HIF1A, TNKS2, CLIC1, LARS1, ZNF580, TMEM230, ANP32E, GOLM2, SPRYD7, ADRM1, SSBP3,
RFPL1, CTSH, TRMT112, PLTP, SLC71A2, SFSWAP, PTMS, S100A11, RPL30, MTRR, PIEZO2, EI24, ERAL1, HCN2, EIF4G3, UBE4B, MPC2, UBALD2, PHF24, INPP5K, FDPS, PADI2, PACS2, DECR2, USP9X,
CXADR, DDX23, DDN, NDRG3, BCAS1, SLC3A1, NPTX1, CNOT1, FGF17, WASHC2A, MAGED1, SNAP91, SLC22A15, PSMC3, POM121, TESPA1, CAMKK2, TMED4, RUFY1, MEA1, C1QC, MICAL3, SLC4A8, EIF4EBP2, MRPS21,
NOL7, CNBP, TYROBP, HOOK3, EIF5AL1, CXXC5, HDLBP, FGFR3, MYL1, DICER1, METTL17, PHF2, SAMD8, VAMP2, MEGF10, ABHD6, CCAR2, SLC23A1, CDC5L, RPL12, ZBTB47, CDH20, GSPT1, SCYL1, GPRASP1,
GET3, ZBTB37, INTS3, PSEN1, TBC1D17, SPTLC1, SNURF, SF3B4, NCAPD2, RPL28, CDC42EP1, SSR2, CABP1, SLC25A46, CPM, RAB14, PSRC1, SREBF2, DOCK3, MBD6, CSTF2T, AKAP11, TCAF1, ARHGAP1, MYOZ1,
POFUT4, FKBP1B, AREL1, MRPL24, SERINC5, TIAM1, NPTXR, MMD, SBF2, CLTC, PNMA1, SLC17A7, NDUFV1, BCL7B, PURA, BLTP2, FAHD2A, LSM12, PIK3C2B, ATPAF1, SLC13A4, PHF12, MFF, ACADVL, CDK11A,
PTK2B, DNMT1, SESN3, RABGAP1, BDP1, WDR31, FIS1, TSC2, DDX6, OSBPL2, SYT1, GNAI2, SF3B3, HERC2, MAZ, AKAP6, CAMK2G, SLC4A1AP, PNPLA6, EP400, SUPT16H, KRTAP2-2, LRRC4B, PHF3, PSMA4,
ZSWIM8, ALDH2, CDK9, SAR1A, DMAC1, MCL1, CFL2, COPS6, FOS, JMY, UBE2Z, MSN, RABAC1, PRR13, INF2, FDFT1, ZMYM3, SPARC, NKTR, SEPTIN5, CEP170, PSAT1, OLIG2, TMX1, RNF114,
DTWD2, MOAP1, ATP5F1B, ZXDC, UQCRFS1, TAOK3, PPP2R2C, ZNF609, CSPG5, GARS1, PPP1R15B, ARHGDIA, RPL18, ATP5MK, RAB1B, EXOSC6, SCG3, CBR1, NR4A1, DNAJC5, SCAMP3, S1PR1, SPOCK2, VPS35, OXA1L,
TTC19, HDGF, TNNI1, NUTF2, CNPY3, TRIR, ASAH1, MMS19, TLN2, RAB1A, DALRD3, B3GALT6, ST8SIA3, FGFR1OP2, ENO2, DNALI1, TMEM43, LAPTM4A, HOXA7, CCT7, DDR1, NEB, NME4, YAE1, NDUFS3,
HMGB1, PSME1, CAPNS1, STX4, NPEPPS, BRSK2, STT3A, SHC3, DNAJB1, RRN3, SLC35A4, PHLDA1, ATP6V0B, PLEC, PDK2, TMEM54, ZMYM5, APLP1, BAZ1B, MTCH1, HCFC1R1, ZFR, APLP2, TNPO2, ZBTB4,
SLC25A23, CCSER2, ADAM15, SUPT6H, INA, ZNF791, GOLGA4, PIK3R2, PACC1, ZFPL1, PSMD2, VEZF1, HTRA1, S100A9, MLLT11, WASF3, CD22, YARS1, POGZ, RACK1, RTCA, STK39, GPS1, PANX2, TPM4,
DPF2, STARD7, SCD5, NOP53, KCNJ9, SLIRP, QARS1, CCND1, NUDT3, DCTN2, DPP7, AMN, ZNF460, PTPRF, CDC42SE1, EGR1, NUDC, RAB3IP, DGKZ, ENC1, TNFAIP8L2-SCNM1, PNPLA2, STMN4, DCTN3, MAPK9,
RAB6B, GTF3C4, AP1M1, DDX24, PFKFB2, ABHD2, ARHGAP45, ATAT1, SF1, AGBL5, BEX3, IER5, NDRG2, MEF2D, ACSS1, COX5A, RUNDC3A, TUBG1, CYTH1, UBE2N, RNF11, AP2B1, ATP2A2, GAS7, CRYAB,
INHBB, ELOB, NDEL1, HSPH1, HSPBP1, ELK4, DYNC1I2, PEX19, SET, TBC1D9B, GAP43, GNE, BCR, HECTD4, RNASEH2A, PHC1, UBL7, FAIM2, PRKDC, GNB2, GCLC, BRAF, CDK13, GTF2A1, GRAMD2B,
GDAP1, HPCAL1, GADD45B, DCTN4, KIF5C, HNRNPH1, ITSN1, NCOA1, AP3B2, STMN3, TIMMDC1, HSPA1A, STRN, GAMT, NRCAM, NEDD8, RANBP2, EEF1D, BRD2, U2AF1L4, ZFYVE16, DDX3X, RNF130, TRIP12, KHDRBS1,
APPBP2, ZNF488, CKM, PAF1, CREBBP, BAIAP3, SLC1A3, MYBPC1, SRSF7, UBC, SHTN1, KIF1C, C1QA, HMOX2, ZCCHC24, WBP2, HIVEP2, SERPINF1, MEF2C, UBA3, FAM219A, B4GALNT1, SNN, LZIC, LDLRAP1,
DBNL, SALL1, TCEAL6, MED14, TPD52L2, MAN2C1, PRRC2C, AGXT, MYO6, CAMKV, APBA2, SPDYE1, EWSR1, B4GALNT2, UBXN6, MAPT, LILRB5, PLPBP, CSNK1D, HSP90AB1, SLC3A2, ENO1, RPL8, PCM1, PDE6B,
PCDHB3, PPP2CB, TMEM132A, TNR, RTBDN, SEMA6A, HIPK3, PPP1R16B, MLLT6, AIF1L, THYN1, NDUFA8, GPATCH4, PRR18, WBP11, DUSP9, PPP1R10, LARP6, ESYT1, TYW1, SLC1A2, GABRA2, NDUFS2, UBXN7, DDI2,
COQ8A, PURB, ATP6V0A1, SIK2, DNM3, TCFL5, SAP18, NUP50, LRPPRC, ERBB3, HMGN2, KEAP1, SNX32, NOXO1, REX1BD, RSF1, DBNDD2, OGA, ACO2, TXLNG, SF3A2, TNRC6B, CTSF, VPS28, CAP1,
PCSK6, RTF2, HSBP1, GSTO1, COMT, HNRNPM, CD164, MTUS1, TCTA, PFKL, ZNF189, ZPR1, ERMN, PIGT, ACTC1, CENPT, HIGD2A, ANK3, SOX4, DAG1, NEMF, MYL11, CHN1, PEX5L, IER2,
B3GALT2, RNPS1, MTFR1L, EDIL3, NAV1, DHCR7, WSB1, MAP7D1, CLDND1, EIF4G2, JUP, HVCN1, TERF1, TMX2, EPRS1, AP1G1, FKBP4, TJP1, TIRAP, GIGYF2, PINK1, TAF15, NSA2, YIF1B, CCDC136,
ZBTB3, PCBP2, RBMX, IFITM2, BACE1, SEC31A, CX3CL1, DLST, SKI, LIMCH1, ENSA, PAIP2B, CCDC34, MEGF9, RND2, GPR37, MN1, SMPD4, ZYG11B, RDX, NEK9, SETD3, UBE2D3, ARHGAP9, ABCA3,
SNRNP200, CIRBP, ITPRID2, TMEM254, CAMK2A, NEO1, CNPPD1, KAT2B, AFF4, DCTN5, SRI, PRDM2, OTUB1, PEAK1, BIRC2, SUGP2, CBX5, ACBD5, NABP2, CAPN2, MFSD6, MDH2, ANKRD18A, CIPC, NFE2L1,
SLC25A44, MYH11, KCNF1, CBX1, TRUB2, CALB2, FOXO4, SUN2, NENF, RPS3, USP54, UBE2V2, KAT2A, NEFM, FBXO7, OCIAD1, HMGCS1, TCEAL7, YWHAQ, GNAI3, EIF3G, TOM1L2, FRMD8, NPC2, HSPA2,
GABRG2, NAP1L2, TMT1A, RASSF2, PPP1R3C, ATP1A3, GOLM1, NUMBL, PNPO, SYPL1, TCEAL4, ATP5F1E, CRKL, PAIP1, PTK2, KPNA5, ATP9A, ABAT, ATP5MC2, KCNA5, ATRNL1, SYNPO, PBX2, PCLO, KCNMB4,
TGOLN2, UBALD1, PCDHB6, SLK, TMEM64, LY6H, ZNF207, SHISA5, CTDNEP1, RAD50, FEZ2, ATP5MG, FGFR2, FOXRED2, SYN1, RAD23A, XPO6, CSE1L, ARHGAP5, FXR2, NXF1, YWHAH, PROC, PCBD1, MTDH,
MZT2A, NFIX, NDUFB10, ANKRD36C, FASN, XRCC5, RGS4, ARHGEF2, MGST2, HERPUD2, RBBP6, CDC37, EEIG1, SERINC3, TRIM37, NRGN, EZR, SPATA20, VPS13D, ITGAV, PBXIP1, LMNB2, SMARCA5, RAB5A, NDRG4,
VPS53, HRNR, SEL1L, PDE1C, KCNAB2, UNC5C, DFFA, BIN1, PPM1B, FMNL2, PCDH8, SKP1, PNMA8B, ARL6IP1, HABP4, MPHOSPH8, RPN1, SRSF1, SMARCE1, NIPAL3, GABRA1, RPS2, CXCL3, VDAC3, BTBD1,
SULT1A4, AGAP4, TCEA1, PIK3R1, IDI1, PPM1K, DYNLL1, NDUFB5, ARHGDIB, ARF6, GNB1, SETD1A, TNFAIP1, CCT5, PPP1R12B, CLTA, ELOA, ATP2B1, PCDHB10, WBP1, RBM28, LPCAT4, DCLK1, CORO1C, IDH3G,
HPCAL4, CNOT11, KIFBP, FAM124A, BABAM1, MTX1, HBS1L, NR2F1, TMEM9B, ZNF621, ALDH7A1, SHARPIN, SAR1B, PHIP, CCDC47, RAB40B, MTCH2, CRYM, CLASP1, BRD3, EIF4A2, SON, KDSR, PSMC5, PODXL2,
NECAP1, PDXK, CORO1B, MED29, GET1, TPM2, HNRNPUL2, ABI2, CYP51A1, ZNF282, SQLE, PTPN5, IGBP1, BAZ2B, PIH1D1, DEPTOR, PEG3, SLC27A4, GIT2, TAF10, SATB1, NME1, TTYH1, CPT1C, ADCYAP1R1,
ABHD17A, ERBIN, FAM222A, EFEMP1, CRTC3, CPNE3, PPIA, RPS13, RASGRF2, GRM3, CELF3, CNTNAP1, C1QTNF5, RPN2, IFIT3, PTPN11, DDOST, PDHA1, HNRNPA2B1, RGPD8, PSMA6, ADGRB2, ST18, SMG7, SLC29A4,
ZBED5, TSPAN7, IL6ST, TAPBP, KLC1, DST, SAT2, SRP72, ZNRD2, ENDOG, CIDEB, NDUFS7, MED15, NREP, MSANTD4, PNMA8A, PCDH1, SLC25A5, APRT, SRCIN1, AP3D1, SHISA4, POLR2C, NBPF3, GBX2,
DGCR6L, PUM1, NDUFS1, RCOR3, EDC4, FRYL, SLC7A11, CDK4, MKNK2, ROMO1, PCSK1N, DACT3, PPP1R15A, EGLN3, LRRTM4, SRMS, EMC10, RPS11, CDS2, ZFAND2A, OLFM1, CLDN11, EIF3F, RAB5C, STOM,
RNASE1, UBQLN2, COX6A1, UBA1, CRTC2, LASP1, ZRANB2, GSTM2, SLC45A3, PEA15, TESK1, ZC3H14, TTYH2, GRINA, SERPINB6, TJAP1, FNBP1, SEC23B, L3MBTL2, RING1, GATAD1, ADGRL1, MAPK8IP3, AGAP3, ZFP36L1,
LMAN2, ATRN, MED13L, PRKCG, CXCL12, DDHD2, TMSB10, HADHA, H2AC25, UGT8, RNF19B, JUND, EIF3L, SV2B, CRMP1, TTYH3, QDPR, ABHD14A-ACY1, HACD3, EPN2, BICRA, HOMER3, HP1BP3, GID8, PFN2,
ANLN, SMN1, NDFIP1, DYNLL2, NCKAP1, ITPK1, SLAIN2, TUBG2, HNRNPA0, RPL23A, ZNF577, SEPTIN11, CENPB, HYI, NFAT5, BCLAF1, HNRNPA3, PKP4, AP2S1, TRIM8, NNAT, GPRC5B, TMBIM6, USF3, THRA,
PPM1G, SLC2A1, TMEM9, UNC13A, PXK, MTPN, TUFM, PIP4K2B, RPL7, PAQR8, CFAP298, ARHGAP23, HEXIM1, MACF1, SEMA7A, PKM, NDUFS5, SYNC, CACYBP, PACS1, PRKACB, SF3B2, CDC42SE2, SOX2, MEST,
ARHGDIG, DNAJC30, ABI1, PCNX1, HHIP, SSRP1, RPL6, HNRNPU, PRRT2, EEF1A2, SYNE1, CZIB, FIBP, PCDHB7, PDCD7, MAP6, KCNJ10, AAK1, CNIH2, PSG11, SQSTM1, RAPGEFL1, EEA1, SPDYE3, KAT6A,
SCG2, NONO, ZFAND5, PKD1, ARGLU1, AHNAK, NIFK, SERPINE2, CLIP3, ANKH, RNF103-CHMP3, DDIT4, CDC42BPB, FADS2, BSG, ZNF358, FAM120A, DNAJC21, CAMK2N1, MAP1LC3B, IWS1, PIP4K2A, ARHGAP32, ARPC5, PPP1R12C,
LUC7L2, ATF7IP, SIN3B, KAT7, IKZF5, YKT6, PAFAH1B1, NCOA6, RNF167, BRD8, SELENON, NOTCH3, RPS21, COX4I1, RRAGA, EMC4, TLK2, RTN4, ACTA2, AP1B1, CLCN6, CTTN, RAB35, DOCK1, SLC25A3,
ZFAND2B, CA14, KCTD17, MBD1, CACNG7, ATP6AP1, CD99L2, CHGB, PRMT5, SNAP25, SLC4A2, MRFAP1L1, TMEM42, FAM217B, ARMC9, RLIM, SDR39U1, BLOC1S1, MPV17, MTA2, ANKRD17, ATP2B4, ZIC1, YME1L1, TOB2,
SNTA1, ZNF773, DMAP1, USP11, PRMT1, METRN, TCEAL1, MAP7, SHROOM1, CCDC124, PRPF19, PAIP2, EHD3, LUC7L3, PHPT1, ZMAT3, PTPN23, MAVS, FBXW5, PDCD10, PABPC1, ZNF365, ANAPC2, HSP90AA1, SLC27A1,
MT1A, BTBD3, DIRAS2, AP2A1, ENHO, RSL1D1, CDC26, SMARCA1, ATP6V1E1, SLC25A4, TMEM144, FCHO1, NIT1, NCAM2, PABPC4, BLCAP, AMFR, MYH9, CCDC50, ABCA2, MAP6D1, CLNS1A, TMEM59L, KIF3B, RHOG,
SLC12A2, PPT1, HSPA8, POLR3H, RIMS3, HNRNPAB, KIF2A, NLK, IFT22, ATIC, SASH1, GABARAPL2, DENND4B, CSTB, EIF6, DPEP3, AKIRIN1, GNAQ, CCNE1, ATG3, DDX5, FA2H, SPARCL1, FAM234A, CHD3,
PLAAT3, GPM6B, TTR, KRT10, RANGAP1, IPO5, BTG3, ELAPOR2, OR1K1, TMEM268, HNRNPR, PABPN1, SLC6A4, ZYX, FXYD7, NDUFA10, DMXL2, RPS8, AUP1, VAPA, EMC1, GUK1, NUDT21, RBM42, MARCHF2,
JUN, NECAB1, GLTP, GRHPR, VCP, GTF3A, PHLDB1, MKRN1, SPRYD3, ARFGEF2, ART3, AMER2, PLXND1, AKT1, ELMO2, GPS2, TAF9B, SDHAF2, VPS13C, TNNI3, LGALS1, RPL5, PTOV1, PRRG1, KIF20B,
P2RX7, COMMD2, ZEB2, TRIM2, OSBP, TMEM130, EZH1, IGSF11, KLF3, PTPRA, MARCKS, AGFG1, TKT, FAM107B, NRN1, CDK5, ACAD9, SNX19, BGN, RFTN2, ILK, ID2, FBXL5, FBXW11, TOP1,
DCTN1, PTP4A2, CCDC30, PAFAH1B2, SMPD1, FLOT1, GOLGA3, CDV3, RPLP0, B2M, PHC3, PLBD2, SORL1, YWHAE, PTPRN, GAPDH, ATP2B3, SMC1A, RPL19, ELL2, POLR2F, TTLL7, HSPD1, PHF1, SLC35E3,
ADIPOR1, TRIM59, SHANK1, ALCAM, FAM178B, ISOC1, AK5, TRIM28, GPM6A, FOXG1, PSD2, LAP3, HNRNPH3, MTMR4, ARHGEF9, PPP1R14A, NSUN5, ACTN4, ANKRD13B, TIMP1, WDR1, UBE2V1

Set: CORPUS CALLOSUM
